# glycine C-acetyltransferase activity

Organism: Danio rerio
Source: Gene Ontology annotations
Aspect: molecular function
Evidence codes: IEA electronic annotation

Catalysis of the reaction: acetyl-CoA + glycine = L-2-amino-3-oxobutanoate + CoA.

Genes annotated directly (1):
- gcat (glycine C-acetyltransferase): enables, IEA

Identifier: GO:0008890
Parent terms: is a C-acetyltransferase activity; is a amino acid acyltransferase activity
